# eukaryotic translation elongation factor 1 complex

Organism: Xenopus laevis
Source: Gene Ontology annotations
Aspect: cellular component
Evidence codes: IEA electronic annotation

A multisubunit nucleotide exchange complex that binds GTP and aminoacyl-tRNAs, and catalyzes their codon-dependent placement at the A-site of the ribosome. In humans, the complex is composed of four subunits, alpha, beta, delta and gamma.

Genes annotated directly (3):
- eef1d.S (eukaryotic translation elongation factor 1 delta (guanine nucleotide exchange protein) S homeolog): part of, IEA
- eef1b2.L (eukaryotic translation elongation factor 1 beta 2 L homeolog): part of, IEA
- eef1d.L (eukaryotic translation elongation factor 1 delta (guanine nucleotide exchange protein) L homeolog): part of, IEA

Identifier: GO:0005853
Parent terms: is a protein-containing complex; part of cytoplasm
